enhanced liver regeneration
Mus musculus, Mouse Genome Informatics, Mammalian Phenotype annotations of single-gene genotypes

increase in the renewal, repair, and/or regrowth of liver tissue following injury or disease

Identifier: MP:0005516
Synonyms: enhanced hepatic regeneration; improved hepatic regeneration; improved liver regeneration; increased hepatic regeneration; increased liver regeneration
Parent terms: is a abnormal liver regeneration

Genes whose perturbation gives this phenotype (4):
- Jak1 (Janus kinase 1): Jak1<M1Mhda>/Jak1<+> PMID:23791841
- Baz2b (bromodomain adjacent to zinc finger domain, 2B): Baz2b<em1Hzhu>/Baz2b<em1Hzhu> PMID:35090595
- Clspn (claspin): Clspn<tm1(KOMP)Vlcg>/Clspn<+> PMID:36240068
- Dguok (deoxyguanosine kinase): Dguok<tm1.1Anka>/Dguok<tm1.1Anka> PMID:31127938
